Set: PMC5700962 F13
Species: Homo sapiens
Database: Enrichr library PFOCR Pathways 2023
Study: PMC5700962
Set type: genes read from a pathway figure of a published paper
Resource: https://pfocr.wikipathways.org/

Genes (9):
APC, BAMBI, INVS, NLK, ROCK2, SIAH1, SMAD3, SMAD4, SOST
